# PDPK1 (3-phosphoinositide dependent protein kinase 1)

Organism: Homo sapiens
Source: KEA3, mentha library
Content: binding partners from mentha

Interacting proteins (75):
- PPP2R2B (protein phosphatase 2 regulatory subunit Bbeta)
- PRKCI (protein kinase C iota)
- KATNBL1 (katanin regulatory subunit B1 like 1)
- PRKCD (protein kinase C delta)
- SCRN2 (secernin 2)
- APP (amyloid beta precursor protein)
- TCAP (titin-cap)
- DDIT4 (DNA damage inducible transcript 4)
- CDAN1 (codanin 1)
- XRCC6 (X-ray repair cross complementing 6)
- NHERF2 (NHERF family PDZ scaffold protein 2)
- ZNF133 (zinc finger protein 133)
- SGK1 (serum/glucocorticoid regulated kinase 1)
- YWHAH (tyrosine 3-monooxygenase/tryptophan 5-monooxygenase activation protein eta)
- MTOR (mechanistic target of rapamycin kinase)
- SND1 (staphylococcal nuclease and tudor domain containing 1)
- ZC3HC1 (zinc finger C3HC-type containing 1)
- SOCS3 (suppressor of cytokine signaling 3)
- PRKCB (protein kinase C beta)
- PTPRB (protein tyrosine phosphatase receptor type B)
- ULK1 (unc-51 like autophagy activating kinase 1)
- SERPINA4 (serpin family A member 4)
- SRPK1 (SRSF protein kinase 1)
- RPS6KA3 (ribosomal protein S6 kinase A3)
- PTPRJ (protein tyrosine phosphatase receptor type J)
- PA2G4 (proliferation-associated 2G4)
- MAPK8 (mitogen-activated protein kinase 8)
- WDR5 (WD repeat domain 5)
- CARD11 (caspase recruitment domain family member 11)
- YWHAQ (tyrosine 3-monooxygenase/tryptophan 5-monooxygenase activation protein theta)
- PNO1 (partner of NOB1 homolog)
- PTPN22 (protein tyrosine phosphatase non-receptor type 22)
- SMARCB1 (SWI/SNF related BAF chromatin remodeling complex subunit B1)
- SDC2 (syndecan 2)
- PRXL2B (peroxiredoxin like 2B)
- MAP3K7 (mitogen-activated protein kinase kinase kinase 7)
- PTPRO (protein tyrosine phosphatase receptor type O)
- AKT1 (AKT serine/threonine kinase 1)
- BCL2L1 (BCL2 like 1)
- SBF1 (SET binding factor 1)
- PTPRG (protein tyrosine phosphatase receptor type G)
- BLMH (bleomycin hydrolase)
- TBL2 (transducin beta like 2)
- LUC7L2 (LUC7 like 2, pre-mRNA splicing factor)
- STRAP (serine/threonine kinase receptor associated protein)
- PTPRK (protein tyrosine phosphatase receptor type K)
- GIT1 (GIT ArfGAP 1)
- AKT2 (AKT serine/threonine kinase 2)
- PDPK1 (3-phosphoinositide dependent protein kinase 1)
- PRSS23 (serine protease 23)
- PKN2 (protein kinase N2)
- PRKCQ (protein kinase C theta)
- PNN (pinin, desmosome associated protein)
- CPA4 (carboxypeptidase A4)
- FAM199X (family with sequence similarity 199, X-linked)
- RPS6KB1 (ribosomal protein S6 kinase B1)
- PRKCZ (protein kinase C zeta)
- CBLB (Cbl proto-oncogene B)
- IGHG1 (immunoglobulin heavy constant gamma 1 (G1m marker))
- CSK (C-terminal Src kinase)
- CDC37 (cell division cycle 37, HSP90 cochaperone)
- PKN1 (protein kinase N1)
- XPO7 (exportin 7)
- ZDHHC17 (zDHHC palmitoyltransferase 17)
- POLDIP2 (DNA polymerase delta interacting protein 2)
- HSPA8 (heat shock protein family A (Hsp70) member 8)
- PEA15 (proliferation and apoptosis adaptor protein 15)
- PKM (pyruvate kinase M1/2)
- PTPRC (protein tyrosine phosphatase receptor type C)
- ILK (integrin linked kinase)
- G3BP1 (G3BP stress granule assembly factor 1)
- APBB3 (amyloid beta precursor protein binding family B member 3)
- PRKACA (protein kinase cAMP-activated catalytic subunit alpha)
- PHAX (phosphorylated adaptor for RNA export)
- PTPN12 (protein tyrosine phosphatase non-receptor type 12)
